DCLK1 (doublecortin like kinase 1)
Homo sapiens, KEA3, BioGRID 2021 library

Content: binding partners from BioGRID

Interacting proteins (84):
AFDN AGAP1 ANKRD34A APP ARHGEF2 CAMSAP2 CBY1 CDC23 CDC25B CDC25C CDCA8 CDK16 CEP128 CEP170 CFTR CGN CIC DCTN1 DCX DENND1A DENND4A DENND4C DEPDC1B DGUOK DNAAF2
EDC3 EFHC2 EIF4E2 ESR1 FAM110A FAM110B FAM53C GAB2 GIGYF1 GIGYF2 HAX1 HDAC4 HDAC7 IMMP2L INPP5E KCTD3 KIF13B KIF1C KSR1 LARP1 LCA5 LIMA1 LPIN3 LRFN1 MAGI1
MAP3K21 MAPKAP1 MAST3 MELK NADK NAV1 NF1 NUFIP1 PHLDB2 PLEKHA4 PLEKHA5 PLEKHA7 PPM1H PTPN14 RAB3IP RASAL2 RPTOR RTKN SH3BP4 SH3PXD2A SH3RF3 SIPA1L1 SLC4A1AP SPICE1 SRGAP2
SRSF12 STARD13 SYDE1 TBC1D25 TESK2 TIAM1 USP21 ZBTB21 ZNF638
